Gene list: isthmic part of mesencephalic trigeminal nucleus
Species: Mus musculus (genes given as human orthologs)
Database: Harmonizome dataset Allen Brain Atlas Adult Mouse Brain Tissue Gene Expression Profiles
Set type: tissue
Association: gene-tissue associations by differential expression of gene across tissues
Measurement: gene expression by in situ hybridization

High expression (312):
PPEF1, HMGCLL1, H2BW2, ITGA8, KLK10, SPX, S100A13, STBD1, TMEM117, C8G, IL12A, CTPS2, PLCE1, SCRT2, MAGEB5, MNX1, PTX3, ALOXE3, TUFT1, SLC7A7, PEG3, FAM120C, NQO2, MSANTD1, HPSE,
WASHC4, COASY, CYTH4, MYO1E, EEF1E1, SMAD9, S100A9, FEN1, TMEM116, CYSRT1, AMIGO3, SIMC1, FIGNL1, ARAP3, TAS2R60, ZNF688, PAX5, RRAGA, SLC6A2, HOXA6, PDCL3, UGT2A2, ACADL, BTNL9, EYA3,
CRYGB, MCAM, TVP23A, RDM1, TMEM59L, JAK1, HNF4G, PPP2R2D, NT5C1A, MYBPHL, SEC23A, CDKL1, CIDEC, PHF1, JAG2, CASQ1, RNF113A, UGT1A6, YRDC, GALM, TRIM38, CHAT, MAOA, FIRRM, SPAG11B,
TYSND1, DGUOK, ATXN10, CCDC51, TSEN15, TMX4, PHLPP2, RPA2, FYTTD1, EPB41L4A, KCNK5, C6orf163, PHKG2, LARP4, RBPJ, WNT4, PLXNA1, AP3S2, MAP3K2, EFNA2, NBEAL2, SNAPC5, RAC3, RTKN2, SALL1,
PRDM4, ATP5MF-PTCD1, PRKAR1A, RPS4Y1, USP34, OSGIN2, SPACA3, WDPCP, TESPA1, DTX3L, E4F1, MIEN1, GHDC, CBFB, CAPG, NHEJ1, TTC3, CFAP410, TSR2, ZNF106, SGCG, KCNJ1, METTL16, STOX2, WDR41,
RPS18, SPCS1, ENPP4, DNAJB14, DNHD1, USP9X, ZNF526, WNT2, KIDINS220, LIMS1, ERICH6, PIEZO2, ASXL1, EVA1C, SETD1A, HEATR5A, C21orf91, PEDS1, TAF4, KLK14, GSDME, TCP11X2, MRPS7, SPATA33, USP14,
INSC, TRPV6, NGFR, LRRC10B, PANX1, DPM2, NMRK2, SYMPK, IRX4, TTC23L, HNF1A, GAP43, C1QBP, DRG1, TXNL4A, SP1, SHMT2, SCO1, PGM1, PTGR2, NPAS1, CFDP1, PTGER2, KANK4, MRPL57,
RAB33B, BCHE, CARD19, TBKBP1, CENPC, CREBRF, NEK7, USP35, DNTTIP1, POLR2M, NME2, SCRN3, DBH, CLEC16A, BATF, MED21, ARHGEF15, HAUS4, HEXIM2, RIMKLB, TRERF1, FCHSD1, RPGRIP1L, ZNF143, FGFR1,
NMNAT1, AIDA, FCRL5, PSMB9, IGDCC4, TYR, ARMH3, C7, PIK3C2A, SERF2, B3GALNT2, LILRB4, EXD1, TTC16, IFTAP, FLT3LG, CDC7, C5orf15, GTPBP4, TAMM41, EPHB1, ITPKC, OVOS2P, ANGPTL3, STAG2,
ALG5, LRRC24, FAM221B, TFIP11, TRIM7, TEX56P, BICD1, RCBTB1, KCNB2, GTSE1, RALYL, WIPI2, PLCXD3, CRPPA, TRIM23, GPR139, PPARGC1A, NDUFAF2, SPECC1L, PRMT2, EDEM3, NOL8, XPO6, PIM2, TNKS,
FANCA, GLYR1, HNRNPR, GPC5, MMP27, FCHSD2, WDR59, STON2, FTO, RGP1, PAK4, UTP11, DHX36, RARS1, RPS20, FGD1, SUN3, SLC9B2, MTERF3, OVGP1, RAB3GAP2, GAPT, NUP37, ALG10, FOXJ3,
KLHL11, CRYGN, EGFLAM, EXOSC5, LRRC75B, TACR2, IKBIP, IGHMBP2, DUSP26, CGAS, BLTP1, HDAC11, SLC35E3, RUNDC3B, BTBD2, POR, CYP3A7, TMIGD1, NEK3, SUSD3, APOBEC4, EN1, CERS1, EEA1, NPLOC4,
GANC, DRD5, TMED10, CCT6A, MOAP1, PRKAR2A, RPL10, GRM8, TRAPPC4, EBNA1BP2, ZNF483, SLC29A2

Low expression (207):
CINP, PIGW, SURF6, VPS16, STMND1, CLDN6, GBP5, DENND10, REG3G, SPTB, SLC35D4, MPG, C10orf62, CIAO3, CFAP52, SLC44A3, ZDHHC6, IL2RB, AP5M1, CCS, C6orf15, HOXA7, NEMP1, C1QTNF7, TAGLN2,
AP4M1, TWF2, ALG9, PDC, RMND5B, SPTLC3, C19orf25, ALG3, ATAD2, CLBA1, SLC25A32, PEX11A, RNF2, TRIB3, ANXA13, PKN2, SEC63, HABP2, TRAM2, COA8, C2, CCN4, CD86, CXCL17, EEFSEC,
KRT8, STXBP2, IL6R, LAIR1, MPZL2, TAF7L, GRAP2, NAA20, L3HYPDH, HAO2, PLA2G3, CPA3, TEX28, ISX, SSPN, ARL15, ARL14, LAT2, CSTF2T, ZDHHC5, HAUS1, ADH1C, MFSD2B, OR1L6, TMEM181,
MGME1, BCL7C, KDM8, DPM3, TRPM6, B3GNT3, C11orf24, UBTD2, ATP10B, ACTRT3, CLDN18, CNGA1, PKD1L2, TNFAIP2, CTSK, EBP, BTG3, CABP2, KMO, ADM, MCM3, IL18, SVBP, ANKRD34A, BNIP2,
FBXO6, TMEM248, HS1BP3, SMTNL2, LIPN, GDF2, TRPC7, SERP1, ZNF697, CUZD1, CCNB1, DNAJB11, CYP3A5, KNL1, FXYD5, ZNF613, ABHD17C, EGR4, INMT, DLGAP1, KDF1, PRRX1, TLR6, KRT15, RSPO3,
DMBT1, MNMIP1, ARG1, GALC, EFCAB6, IL34, DDN, ANGPT2, THRB, RYR1, RTN4RL1, WDR36, TAP2, MYOM3, SLFN5, COL19A1, UQCRQ, DNASE2, TRAT1, NAT8, MGAT1, GPX8, OR8D4, EFCAB7, FGL1,
MPZL3, UBE2T, PLIN4, MMP21, C4orf17, CSRNP2, TEX22, CARM1, ILF2, SMURF2, GALNT15, SOD3, TRPV2, ARPP21, CRACR2B, RHOBTB2, NUP155, CTNND1, TMEM79, OR4C45, CPA1, EXO5, GZMA, USP49, LIN9,
CNOT8, PRDM9, COX16, ANO2, EDDM3B, NT5E, OR2T1, ZNF507, STKLD1, SLC14A2, STK3, RNF185, COP1, FXYD1, PHF7, PIK3R1, FAM13C, KLHL3, PDIK1L, GCM2, ZC3H4, SCNN1A, CIMAP1C, CKAP2L, C1QTNF9B,
RNF224, TOP3B, NRARP, PPP1R3B, GBP7, BDKRB2, LMO7
